# N-acetylneuraminate catabolic process

Organism: Sus scrofa
Source: Gene Ontology annotations
Aspect: biological process
Evidence codes: IBA biological aspect of ancestor; IDA direct assay; IEA electronic annotation; ISS sequence or structural similarity

The chemical reactions and pathways resulting in the breakdown of N-acetylneuraminate, the anion of 5-(acetylamino)-3,5-dideoxy-D-glycero-D-galacto-non-3-ulosonic acid.

Genes annotated directly (5):
- AMDHD2 (amidohydrolase domain containing 2): involved in, IEA
- GNPDA1 (glucosamine-6-phosphate deaminase 1): involved in, IBA
- GNPDA2 (glucosamine-6-phosphate deaminase 2): involved in, IBA
- NPL (N-acetylneuraminate pyruvate lyase): involved in, IDA PMID:11737202; IEA; ISS; IBA
- RENBP (renin binding protein): involved in, IEA

Identifier: GO:0019262
Synonyms: N-acetylneuraminate breakdown; N-acetylneuraminate catabolism; N-acetylneuraminate degradation
Parent terms: is a N-acetylneuraminate metabolic process; is a amino sugar catabolic process; is a carboxylic acid catabolic process
